GOBP_ESTABLISHMENT_OF_EPITHELIAL_CELL_POLARITY
Homo sapiens, MSigDB 2026.2.Hs, GO biological process

establishment of epithelial cell polarity

Exact source: GO:0090162

Members (19):
NHERF1, MYO18A, OPHN1, GOLPH3, FERMT1, FBF1, SIPA1L3, SYNE4, FRMD4A, CYTH1, CDC42, CAMSAP3, CYTH3, SH3BP1, PARD3, RHOA, FRMD4B, MYO9A, MSN
